GO term: positive regulation of ERK5 cascade
Species: Rattus norvegicus
Database: Gene Ontology annotations
Description: Any process that activates or increases the frequency, rate or extent of signal transduction mediated by the ERK5 cascade.
Identifier: GO:0070378
Synonyms: positive regulation of BMK cascade; positive regulation of BMK signaling pathway; positive regulation of BMK signalling pathway; positive regulation of BMK1 cascade; positive regulation of ERK5 signaling pathway; positive regulation of MAPK7 cascade
Parent terms: is a positive regulation of MAPK cascade; is a regulation of ERK5 cascade
Regulates: positively regulates ERK5 cascade
Aspect: biological process
Evidence codes: IBA biological aspect of ancestor; IEA electronic annotation; ISO sequence orthology

Genes annotated directly (2):
- Alkal1 (ALK and LTK ligand 1): involved in, IBA; IEA; ISO
- Alkal2 (ALK and LTK ligand 2): involved in, IBA; ISO
